PKNOX2 (PBX/knotted 1 homeobox 2)
Homo sapiens, ChEA3 tissue library, fibroblast

Content: genes co-expressed with the factor in samples of this tissue

Co-expressed genes (300):
TSPAN7, ZFHX3, MMP9, REPS2, SPI1, STUM, RNASE6, LST1, VSIG4, OCA2, SLC45A2, AP000358.5, RUFY4, SYT14P1, TYRP1, HOXC12, TRAV38-1, NCF4, ACP5, DCT, TYROBP, LL22NC03-123E1.5, CSF1R, ZIC5, IRF8,
EEF1GP6, EPYC, GAB2, CTC-459F4.7, BMP8B, IGHV1-12, F5, OLFML2B, DMRT3, TCN1, MMP13, DIPK1C, CXXC4, EGR3, RP11-758B24.1, TEX101, FMO1, SLCO1C1, C11orf96, RPL12P46, FOLR2, XIRP1, LEF1, SP8, COL10A1,
RASD1, TMEM95, HLA-DRB4, RP11-777B9.5, AC006445.1, SOX10, KIAA1217, GUCY1A1, TGFB3, PDZRN4, UBE2QL1, GSG1L, DTX1, CCR1, ITPKB, BHLHE41, PLEK, TNFSF11, POU3F3, MRC1, TNN, LGI2, RNF144A, FOSB, SFRP4,
BARX1, SPON1, BHLHE40, FNDC1, JUN, RGS1, DISP2, PNRC1, PI15, COL6A5, HSPA7, FAM170A, GPR174, TP53TG3GP, RP11-244B22.7, OR2I1, UBD, LAPTM5, SNX10, TENT5D, CHST15, OR2H5P, ATF3, SLAMF8, BMP15,
HLA-V, KRT8P28, CILP, PRF1, HTRA3, OR4C13, SPATA20P1, CSRNP1, C1QB, NFATC2, PRAME, PLXDC1, RP11-578F21.4, MTND3P12, MEIS2, UNC5C, HSPA6, C2, RPL5P16, TTLL5, GGT5, TDO2, CDH19, LCP2, BMP8A,
S100B, NR4A3, CCL18, TRPM1, GSC, CXCL13, CD74, CD300A, LDLRAD4, PTPRE, ZFP36, SLED1, RP11-466P24.5, CPXM1, HCK, SFRP2, SPARCL1, ASPN, EGLN3, FMOD, VCAM1, TPBGL, CDR1, PLCL1, PLXDC2,
FAM50A, C3, OR2AT4, PER1, SERPING1, MAFB, RARRES2, F13A1, MMP11, GAS7, BX842568.4, IGLV3-25, ADGRF1, SKOR2, KRTAP21-4P, NKD2, KDM6B, IGKV1-12, RP11-47G11.2, LHX8, SIGLEC1, PIEZO1P2, GOLM1, MLANA, NOD2,
TNFSF10, GEM, BIRC7, ADGRF5, RP11-261B23.1, C1QA, KIF26B, PDLIM3, TYR, MCC, PFKFB3, IGHV1OR16-3, C1QC, RP11-122G18.9, PDE10A, PCDH19, RSF1, FCGR3A, TSPAN11, GXYLT1P5, TNFAIP3, C1QTNF6, SASH3, CTD-2146O16.1, FOXB2,
SDK1, CX3CL1, CDH23, CXCR3, MMP7, ANO1, HEYL, RP11-43P8.2, RP11-340M11.1, SELP, CPSF1P1, FGD5, LY86, COX6CP17, SMOC2, LGALS9, ENPEP, DNAJA4, HSPA1A, SH3PXD2B, AFAP1L2, MARCO, RNF19B, JUNB, SIGLEC7,
HAS1, FCER1G, COL6A6, CASP8, TSKU, EPHA3, AC079325.6, AC109344.1, CYP7B1, XXBAC-BPG181B23.6, AEBP1, GUCY1B1, ADAMTS4, PSMA8, SOCS3, TEDDM2P, RP11-480G3.1, ADAMTS12, NR4A1, CH507-42P11.8, HOMER2P2, CASR, SPATS1, CCN4, KRTAP10-1,
PTGDR, RP11-44N21.2, TRPS1, TBATA, CXCL14, EPSTI1, CEBPD, CD300E, TENM4, GARIN4, SP6, IGHV1-3, VCAN, PLEKHG1, CD53, PLA2G2A, DLL1, NRXN2, RP11-378I6.2, PDPN, IGHV5-51, TAMALIN, TYMP, CIDEA, RP11-572P18.2,
OR5BE1P, CH17-224D4.2, RARRES1, CCKAR, NFATC1, FOXO1, EGR2, IGLV1-44, THBS4, CEBPB, GBP5, RP11-715I4.1, CYBB, LZTS1, C4B_2, HIVEP3, RP11-322N21.2, RP11-466H18.1, SLC24A5, HEY2, DPPA2P4, PAG1, COX4I2, CSTP1, DNAJB1
